Signalling to ERKs
Rattus norvegicus, Reactome, Enrichment Map gene sets

Identifier: R-RNO-187687.1
Note: members projected from human orthologs

Genes (27):
- Ntrk1 (neurotrophic receptor tyrosine kinase 1)
- Rapgef1 (Rap guanine nucleotide exchange factor 1)
- Mapk3 (mitogen activated protein kinase 3)
- Shc1 (SHC adaptor protein 1)
- Mapk14 (mitogen activated protein kinase 14)
- Nras (NRAS proto-oncogene, GTPase)
- Mapkapk3 (MAPK activated protein kinase 3)
- Map2k2 (mitogen activated protein kinase kinase 2)
- Crkl (CRK like proto-oncogene, adaptor protein)
- Kras (KRAS proto-oncogene, GTPase)
- Kidins220 (kinase D-interacting substrate 220)
- Shc2 (SHC adaptor protein 2)
- Rap1a (RAP1A, member of RAS oncogene family)
- Mapk1 (mitogen activated protein kinase 1)
- Braf (B-Raf proto-oncogene, serine/threonine kinase)
- Shc3 (SHC adaptor protein 3)
- Ngf (nerve growth factor)
- Frs2 (fibroblast growth factor receptor substrate 2)
- Sos1 (SOS Ras/Rac guanine nucleotide exchange factor 1)
- Grb2 (growth factor receptor bound protein 2)
- Crk (CRK proto-oncogene, adaptor protein)
- Mapk11 (mitogen-activated protein kinase 11)
- Ralgds (ral guanine nucleotide dissociation stimulator)
- Map2k1 (mitogen activated protein kinase kinase 1)
- Mapkapk2 (MAPK activated protein kinase 2)
- Hras (HRas proto-oncogene, GTPase)
- Ywhab (tyrosine 3-monooxygenase/tryptophan 5-monooxygenase activation protein, beta)
